# protein localization to nuclear envelope (GO:0090435)

Organism: Saccharomyces cerevisiae
Source: YeastEnrichr library GO Biological Process 2018
Set type: genes annotated to a Gene Ontology biological process

Genes (9):
ICE2, MLP1, NUP100, NUP145, NUP157, NUP170, NUP2, NUP49, NUP57
